CCUGCCA
Homo sapiens, miEAA, miRBase Seed family mature

microRNAs (2):
- hsa-miR-4722-3p
- hsa-miR-6727-3p
